# exons

Organism: Homo sapiens
Source: Harmonizome dataset GeneRIF Biological Term Annotations
Set type: biological term
Association: gene-biological term associations from literature-supported statements describing functions of genes
Measurement: association by literature curation

Genes (456):
NPHP4, PRG4, MUSK, BCOR, RAP1B, DDX17, STK25, NIPBL, CA6, C3, MST1R, MUC4, BEST1, MYH9, PLP1, HK1, ABCB11, HOXA10, KCNH1, TGFB1, JAG1, CACNA1C, EFEMP2, IL7, CREBBP,
ACSL3, OBSCN, ANO7, VWF, DUSP19, AKR1B10, RHCE, AVPR1A, OGG1, CXADR, RUNDC3B, APP, SPATS2L, CDH1, SPAG11B, FUS, DTNA, ASB15, ZP1, IRF3, TMC1, WNK3, SCN1A, IL23R, PGAP3,
ETV6, TFPI2, ATP7B, TRIM28, MMAA, LEPR, UGT2A1, TBXA2R, SEL1L, CFTR, MYO15A, HLA-B, PIK3CA, SLC6A2, PRLR, CYP4V2, SIL1, MMP9, PRKACA, DNASE1L3, TWNK, ACYP1, SMN2, PDLIM1, JAZF1,
GPIHBP1, CADM1, GNAS, BSND, PTPN18, MAPT, CHD7, EPAS1, EP300, WWOX, SLA2, KCNQ1, MSH2, CFH, OPA1, AMACR, ABCD1, SLC11A2, LTF, GLI3, AR, SPRY4, SLCO1A2, NLRP3, CTCF,
SH3BP2, RRM2B, ROBO2, NIBAN3, SIRT5, FBXO16, SLC30A5, LRRTM1, CDK5RAP2, TPO, EXT2, CAPN3, SLC12A3, PLEC, ASS1, NRXN1, KMT2C, NKRF, TRPC1, GSTA2, BDNF, AUH, JAK2, NANOS3, MLH1,
SLC19A1, EDAR, COL17A1, BRCA2, KIR2DL5A, ECM1, NSD1, CTNS, OPN3, HMBS, ELN, OPTN, ABCA3, FSHR, ZEB1, CYP27A1, GABRA2, ATP1A2, FGFR2, FGA, HNF4A, TRA2B, MDM2, PRDM2, RBM10,
DICER1, PTPN11, ATL1, AQP2, CACNA1F, PCA3, PHACTR3, GRM2, RCC1, KANK1, APC, NOTCH1, AP3B2, C9orf72, TCF4, POLR2A, FGFR1, ANOS1, AFF4, TSHR, HNF1A, PKM, OAS1, TSC1, ENSA,
HAX1, DLG2, NRXN3, RBM12, ITPA, DVL1, ESR1, PMS2, TMPRSS6, STX16, MBNL1, SMAD4, ING3, PDGFRA, GPAT3, PPP1R1B, TGM1, RBFOX1, PAX1, GCH1, TIA1, ABCB1, E2F6, NDRG1, MEOX1,
PAFAH1B2, WT1, PHF5A, RPE65, CDKN2A, F8, ZIC3, CRTC1, SPG7, PDGFB, CHRNE, MBNL3, KRIT1, MAGED4B, SQSTM1, TNNT2, PRKN, OTOS, RHOH, F10, DNAI1, SHBG, RLS4, PRKAR1A, CERKL,
SNRNP200, TG, ST8SIA1, RNASEL, SFTPC, CA9, FGFR3, AFG3L2, CARD11, FLCN, UGT1A1, TFAP2A, PTPRD, CDC73, FANCA, ABCC3, F3, MPL, IL10RA, EPCAM, FUT8, CYSLTR2, MYB, PARK7, ESR2,
MECP2, ADAMTS2, DBF4, LYST, DMD, PAH, NTNG1, TP53, HAS1, RDH10, MAML2, HNRNPA1, LRRC7, TP63, MRLN, SLC10A7, GNS, RB1, TGFBR1, IL1R1, CDKN1B, EGFR, C1R, PMP22, LRRK2,
VSX1, KCNMB1, ZP3, PCDHA1, BRAF, RPGR, IKBKG, SAMHD1, HIF1A, RYR1, PANK2, OFD1, IL7R, DNMT1, GSTA1, PRKCG, OPRM1, CTSB, NOS1AP, LOXL1, GCKR, AMN, SMN1, SLC34A3, KMT2D,
PMAIP1, RHD, DYNC1I1, FGG, TSC2, HTR4, HNRNPL, HMGCS2, CHI3L1, BRCA1, ZP2, UGT2A2, BMS1, ACTN4, LINC00575, TRPM3, CATSPER3, PTGER3, KLRD1, USH2A, SLC22A4, MEF2A, KIT, NF1, HPRT1,
EXT1, TERT, TECTA, TUFT1, DNAH5, FHIT, OXT, IRF1, PCSK1, GGCT, KLK6, LMNA, FBXO45, PTEN, ATP7A, ERCC6, VDR, SLC23A2, RBFOX2, EPHX1, NRG1, HLA-A, CTNNA3, COMP, HDAC2,
TOMM70, PRL, TAF1, MYBPC3, DROSHA, SLC6A4, GRM1, MBNL2, UGT1A, CKAP2, DGCR8, ARL5B, TNFSF10, ABL1, SIM1, LHX8, LEMD3, CHEK2, WNT4, PCBD2, PLAUR, RET, CYLD, DOCK8, PI4KA,
GTF2I, CYS1, CSMD1, CLN3, RNF19A, CYP19A1, SALL4, ITPR1, GBA1, LDLR, TIAL1, ARSA, GLRA1, ACVRL1, DYSF, TTN, CPNE1, FBXW7, CTSC, ERG, SMARCA2, KRT5, C1orf116, CD5, CACNA1A,
EZH2, PTPRC, IL12RB1, ABCA17P, CYBB, PIBF1, GSTM4, FCGR2C, SPAST, NR0B1, SOD1, NR3C1, MICA, DSG4, SRSF2, CX3CR1, HRH3, PDX1, HMGCL, TMLHE, F12, MEN1, FBN1, SUZ12, LRRTM2,
PSEN1, ENG, KAZN, COL4A5, ROR2, ABCC6, PDE8B, JARID2, SERPINC1, PTBP2, OSTM1, NR1I2, SON, USH1C, PRRT2, CD36, VEZF1, DUSP23, VEGFA, EBPL, TRAF6, ADAMTS13, ANO8, CTNNB1, RECK,
SNCA, H2BC21, KCTD18, UGT2A3, RUNX1, HR
